Compound: GW5074 (Raf1 Kinase Inhibitor I)
Species: Homo sapiens
Database: DSigDB
Evidence: kinase inhibitor profiling, MRC panel

Targets (20):
- PIM3 (Pim-3 proto-oncogene, serine/threonine kinase): 8.0% of control activity at 1.00uM; 0.0% of control activity at 10.00uM
- PIM1 (Pim-1 proto-oncogene, serine/threonine kinase): 13.0% of control activity at 1.00uM; 0.0% of control activity at 10.00uM
- GSK3B (glycogen synthase kinase 3 beta): 6.0% of control activity at 10.00uM
- HIPK2 (homeodomain interacting protein kinase 2): 4.0% of control activity at 10.00uM
- DYRK3 (dual specificity tyrosine phosphorylation regulated kinase 3): 4.0% of control activity at 10.00uM
- LCK (LCK proto-oncogene, Src family tyrosine kinase): 8.0% of control activity at 10.00uM
- PLK1 (polo like kinase 1): 8.0% of control activity at 10.00uM
- PIM2 (Pim-2 proto-oncogene, serine/threonine kinase): 5.0% of control activity at 1.00uM; 1.0% of control activity at 10.00uM
- RPS6KA3 (ribosomal protein S6 kinase A3): 4.0% of control activity at 10.00uM
- DYRK1A (dual specificity tyrosine phosphorylation regulated kinase 1A): 1.0% of control activity at 10.00uM
- PHKA2 (phosphorylase kinase regulatory subunit alpha 2): 14.0% of control activity at 10.00uM
- CHEK2 (checkpoint kinase 2): 12.0% of control activity at 10.00uM
- ROCK2 (Rho associated coiled-coil containing protein kinase 2): 9.0% of control activity at 10.00uM
- AURKB (aurora kinase B): 10.0% of control activity at 10.00uM
- RPS6KA1 (ribosomal protein S6 kinase A1): 5.0% of control activity at 10.00uM
- HIPK3 (homeodomain interacting protein kinase 3): 8.0% of control activity at 10.00uM
- DYRK2 (dual specificity tyrosine phosphorylation regulated kinase 2): 8.0% of control activity at 10.00uM
- SRPK1 (SRSF protein kinase 1): 12.0% of control activity at 10.00uM
- CSNK2A1 (casein kinase 2 alpha 1): 9.0% of control activity at 10.00uM
- STK3 (serine/threonine kinase 3): 1.0% of control activity at 10.00uM
